# GO0070723 response to cholesterol

Organism: Mus musculus
Source: miEAA, miRWalk GO mature

microRNAs (16):
mmu-let-7b-5p, mmu-miR-106b-5p, mmu-miR-122-5p, mmu-miR-15a-5p, mmu-miR-17-5p, mmu-miR-18a-5p, mmu-miR-20a-5p, mmu-miR-297a-5p, mmu-miR-301b-3p, mmu-miR-324-3p, mmu-miR-340-5p, mmu-miR-425-5p, mmu-miR-455-3p, mmu-miR-541-5p, mmu-miR-9-5p, mmu-miR-93-5p
